# MP:0002127 abnormal cardiovascular system morphology

Organism: Mus musculus
Source: Enrichr library MGI Mammalian Phenotype 2017
Set type: genes associated with a phenotype

Genes (45):
- Adipoq (adiponectin, C1Q and collagen domain containing)
- Aifm1 (apoptosis-inducing factor, mitochondrion-associated 1)
- Cacna1h (calcium channel, voltage-dependent, T type, alpha 1H subunit)
- Ccm2 (cerebral cavernous malformation 2)
- Ckmt2 (creatine kinase, mitochondrial 2)
- Dmd (dystrophin, muscular dystrophy)
- Dnah11 (dynein, axonemal, heavy chain 11)
- Edn1 (endothelin 1)
- Fbln1 (fibulin 1)
- Fbn1 (fibrillin 1)
- Fgf8 (fibroblast growth factor 8)
- Gab1 (growth factor receptor bound protein 2-associated protein 1)
- Gata4 (GATA binding protein 4)
- Gbx2 (gastrulation brain homeobox 2)
- Hand1 (heart and neural crest derivatives expressed 1)
- Hbegf (heparin-binding EGF-like growth factor)
- Hdac2 (histone deacetylase 2)
- Hey2 (hairy/enhancer-of-split related with YRPW motif 2)
- Hoxa1 (homeobox A1)
- Hoxa3 (homeobox A3)
- Htr2b (5-hydroxytryptamine (serotonin) receptor 2B)
- Ift172 (intraflagellar transport 172)
- Itga4 (integrin alpha 4)
- Tbx1 (T-box 1)
- Med1 (mediator complex subunit 1)
- Mef2c (myocyte enhancer factor 2C)
- Nos2 (nitric oxide synthase 2, inducible)
- Nos3 (nitric oxide synthase 3, endothelial cell)
- Ntf3 (neurotrophin 3)
- Osr1 (odd-skipped related transcription factor 1)
- Parva (parvin, alpha)
- Pdc (phosducin)
- Phox2b (paired-like homeobox 2b)
- Rock2 (Rho-associated coiled-coil containing protein kinase 2)
- Rxra (retinoid X receptor alpha)
- Scg5 (secretogranin V)
- Shh (sonic hedgehog signaling molecule)
- Sos1 (SOS Ras/Rac guanine nucleotide exchange factor 1)
- Tbx2 (T-box 2)
- Tnfsf4 (tumor necrosis factor (ligand) superfamily, member 4)
- Ttn (titin)
- Vav3 (vav guanine nucleotide exchange factor 3)
- Vcam1 (vascular cell adhesion molecule 1)
- Xirp1 (xin actin-binding repeat containing 1)
- Zic3 (zinc finger protein of the cerebellum 3)
